Gene list: cytoplasmic dynein complex (GO:0005868)
Species: Caenorhabditis elegans
Database: WormEnrichr library GO Cellular Component AutoRIF Predicted zscore
Set type: genes predicted for the term from their co-expression with genes already linked to it

Genes (200):
lsd-1, gon-4, tlk-1, met-2, cam-1, Y24F12A.1, sup-17, Y48G1C.8, lex-1, plk-1, mbk-2, ifet-1, zyg-9, ama-1, hrpk-2, smc-6, Y77E11A.7, trpp-9, C50F2.2, set-16, spt-5, rgr-1, lin-36, bltp-2, W05H9.2,
snpc-4, drp-1, aph-1, C32D5.10, rcor-1, pcaf-1, inx-7, cyk-4, efl-1, ubr-5, K09E3.7, ZK524.4, gon-14, npp-15, citk-2, pgap-1, mrck-1, let-363, T16G12.6, gld-3, tftc-3, him-1, ani-1, eri-1, mip-2,
T24B8.7, nmy-2, npp-10, maco-1, tcab-1, athp-1, nfi-1, usip-1, pig-1, gsox-1, dut-1, dnj-8, jmjd-2, rbr-2, glp-1, sin-3, sur-2, brf-1, mcm-7, pold-1, usp-46, citk-1, dcap-2, pole-1, B0511.12,
mep-1, spn-4, aap-1, athp-2, prp-8, ulp-2, taf-1, sumv-1, rif-1.1, ceh-44, par-3, hsr-9, gex-3, mcm-3, pqe-1, rrf-3, srgp-1, tra-2, imb-2, rig-4, F55A12.5, C49F5.6, xpo-1, lat-1, let-711,
crml-1, tol-1, gei-6, rmh-1, Y119C1A.1, mtm-3, lag-1, F46B6.5, sas-1, viln-1, mes-4, F12F6.1, smc-3, emb-5, C50B6.3, mre-11, mel-28, lin-13, hcp-1, noca-1, isw-1, soap-1, mut-7, cfp-1, mcd-1,
meg-2, scc-1, rod-1, cpsf-1, hcp-6, F23D12.2, phf-10, icp-1, B0205.9, ZK688.5, meg-1, mel-11, top-2, F26G1.1, him-17, gck-2, mcm-2, swsn-7, apc-17, ythc-2, nasp-2, ztf-8, F54B3.1, duo-3, meg-4,
dnj-5, hira-1, zif-1, snrp-200, unc-71, ints-7, tbp-1, gldr-2, patr-1, npp-6, R09A8.2, sdc-1, hmp-2, tbcd-1, cip-2A, unc-40, gcn-2, apr-1, picc-1, trcs-2, npp-21, ergo-1, evl-14, zen-4, sftb-1,
npp-3, C28A5.1, sax-7, trr-1, attf-3, kin-18, tim-1, ubq-1, rin-1, pqn-65, vab-1, morc-1, lin-5, npp-14, cdh-4, kin-4, ints-2, scc-3, dpy-28, tbck-1, orc-4, atm-1, smc-4, apc-1, npp-8
